Disease: choriocarcinoma
Species: Saccharomyces cerevisiae S288C
Database: Alliance of Genome Resources disease annotations
Description: A placenta cancer that has material basis in trophoblastic cells.
Identifier: DOID:3594
Synonyms: Choriocarcinomas; chorioepithelioma
Parent terms: is a placenta cancer; is a adenocarcinoma; is a trophoblastic neoplasm
Evidence codes: ISS sequence or structural similarity

Associated genes (1):
- PHO8 (alkaline phosphatase PHO8): implicated, ISS based on ALPG (Hsa) PMID:25860149
